Organism: Macaca mulatta
Source: Gene Ontology annotations
Aspect: cellular component
Evidence codes: IEA electronic annotation

Genes annotated directly (2):
- MGLL (monoglyceride lipase): located in, IEA
- DAGLA (diacylglycerol lipase alpha): located in, IEA

GO term: varicosity
Non-terminal inflated portion of the axon, containing the specialized apparatus necessary to release neurotransmitters.
Identifier: GO:0043196
Parent terms: is a cellular anatomical structure; part of main axon
